SLC41A3
Homo sapiens, miEAA, NPInter mature

microRNAs (15):
- hsa-miR-1276
- hsa-miR-148b-3p
- hsa-miR-3188
- hsa-miR-329-3p
- hsa-miR-330-3p
- hsa-miR-362-3p
- hsa-miR-4253
- hsa-miR-449b-3p
- hsa-miR-455-3p
- hsa-miR-495-3p
- hsa-miR-497-3p
- hsa-miR-518a-3p
- hsa-miR-527
- hsa-miR-877-3p
- hsa-miR-888-3p
